# GO0070207 protein homotrimerization

Organism: Mus musculus
Source: miEAA, miRWalk GO mature

microRNAs (19):
- mmu-miR-297a-5p
- mmu-miR-34b-5p
- mmu-miR-29b-1-5p
- mmu-miR-676-3p
- mmu-miR-24-3p
- mmu-let-7b-5p
- mmu-miR-340-5p
- mmu-miR-181a-5p
- mmu-miR-17-5p
- mmu-miR-324-3p
- mmu-miR-30e-5p
- mmu-miR-136-5p
- mmu-miR-15a-5p
- mmu-miR-382-3p
- mmu-miR-19b-3p
- mmu-miR-7b-5p
- mmu-miR-669b-5p
- mmu-miR-301b-3p
- mmu-miR-190a-5p
